Organism: Homo sapiens
Source: Harmonizome dataset DisGeNET Gene-Disease Associations
Set type: disease
Association: gene-disease associations curated from genetic association studies
Measurement: genetic association by data aggregation from genome-wide association and other genetic association studies

Genes (98):
LPAR2, S100A6, ANPEP, AGTR1, MRGPRX3, HSD3B1, LPAR3, GSTA1, EDNRA, SSTR4, PCP4, YPEL4, ADRA1A, NPNT, TNF, MSR1, GNRHR, CACNA1D, ADRA2B, EBI3, CYB5A, ACKR3, GPR151, LGR6, NPPA,
KCNJ5, LHCGR, SDHB, AGT, ADM, KCNK5, AVP, AKR1C3, CPA1, IL18R1, WNT4, ACTB, MRGPRX4, PTGER1, CASP3, ACE, FZD4, HSD3B2, GPRC6A, TWIST1, CYBA, ATM, REN, CLCN2, FH,
LGALS3, UTS2, CXCR6, NLRP3, LILRB1, THOP1, POMC, NR5A1, HTR4, MC2R, BRS3, IL6, RHOC, CXCR4, SDHD, NR4A2, MDH2, APBB3, PRKACB, MT3, CYP11B2, HPSE2, PTH, CTNNB1, VDR,
SRA1, IGF2, CRYGD, ACSS3, OXER1, ATP6AP2, DAB2, ENPEP, CACNA1H, CYP11B1, SLC33A1, PLG, ATXN1, UTS2R, FLNB, ADIPOQ, CYP17A1, MRGPRX1, NR3C2, CALN1, ATP2B3, GPR42, ATP1A1

Set: Conn Adenoma
Link: https://www.disgenet.org/browser/0/1/0/C0009777
